# RPSAP58

Organism: Homo sapiens
Source: miEAA, miRTarBase mature

microRNAs (19):
- hsa-miR-103a-3p
- hsa-miR-107
- hsa-miR-130a-5p
- hsa-miR-147a
- hsa-miR-23a-3p
- hsa-miR-23b-3p
- hsa-miR-23c
- hsa-miR-3121-3p
- hsa-miR-3163
- hsa-miR-342-3p
- hsa-miR-410-3p
- hsa-miR-411-5p
- hsa-miR-4711-3p
- hsa-miR-4738-3p
- hsa-miR-5010-3p
- hsa-miR-5011-5p
- hsa-miR-574-5p
- hsa-miR-6818-5p
- hsa-miR-6867-5p
